FENDILINE HYDROCHLORIDE
Homo sapiens, DGIdb

Targets (5):
- AR (androgen receptor): DTC
- ATXN2 (ataxin 2): DTC
- GMNN (geminin DNA replication inhibitor): DTC
- CYP3A4 (cytochrome P450 family 3 subfamily A member 4): DTC
- GPR55 (G protein-coupled receptor 55): DTC
